Organism: Sus scrofa
Source: Gene Ontology annotations
Aspect: molecular function
Evidence codes: IEA electronic annotation

Genes annotated directly (2):
- HSD17B8: enables, IEA
- HSD17B10: enables, IEA

Further genes annotated to more specific terms (3):
DHRS9 HSD17B2 HSD17B6

GO term: 17-beta-hydroxysteroid dehydrogenase (NAD+) activity
Catalysis of the reaction: a 17-beta-hydroxysteroid + NAD+ = a 17-oxosteroid + NADH + H+.
Identifier: GO:0044594
Parent terms: is a steroid dehydrogenase activity, acting on the CH-OH group of donors, NAD or NADP as acceptor
Child terms with annotated genes: testosterone dehydrogenase (NAD+) activity (5)
